Organism: Xenopus tropicalis
Source: Gene Ontology annotations
Aspect: cellular component
Evidence codes: IBA biological aspect of ancestor; IEA electronic annotation

Genes annotated directly (5):
- cnot1: part of, IEA; IBA
- cnot2: part of, IEA; IBA
- cnot3: part of, IEA; IBA
- cnot8: part of, IBA
- cnot9: part of, IBA

GO term: CCR4-NOT core complex
The core of the CCR4-NOT complex. In Saccharomyces the CCR4-NOT core complex comprises Ccr4p, Caf1p, Caf40p, Caf130p, Not1p, Not2p, Not3p, Not4p, and Not5p.
Identifier: GO:0030015
Parent terms: is a intracellular protein-containing complex; part of CCR4-NOT complex
